# osteogenic cell

Organism: Homo sapiens
Source: TISSUES (Jensen lab), knowledge channel; confidence from 1 to 5
Aspect: BrendaTissueOBO

One of the cell's in the inner layer of the periosteum that forms osseous tissue.

Genes annotated directly: confidence 4, UniProtKB-RC (15):
- ATP2B1 (ATPase plasma membrane Ca2+ transporting 1)
- CCL28 (C-C motif chemokine ligand 28)
- CUEDC2 (CUE domain containing 2)
- DBN1 (drebrin 1)
- DLX5 (distal-less homeobox 5)
- ITGA11 (integrin subunit alpha 11)
- ITGA7 (integrin subunit alpha 7)
- LRP5 (LDL receptor related protein 5)
- MSX2 (msh homeobox 2)
- NAA15 (N-alpha-acetyltransferase 15, NatA auxiliary subunit)
- OMD (osteomodulin)
- RUNX2 (RUNX family transcription factor 2)
- TM4SF19 (transmembrane 4 L six family member 19)
- XRCC5 (X-ray repair cross complementing 5)
- XRCC6 (X-ray repair cross complementing 6)

Identifier: BTO:0002050
Parent terms: part of periosteum
Child terms with annotated genes: osteoclast (1); osteoblast (13); osteocyte (1)
